Organism: Homo sapiens
Source: Harmonizome dataset GeneRIF Biological Term Annotations
Set type: biological term
Association: gene-biological term associations from literature-supported statements describing functions of genes
Measurement: association by literature curation

Genes (198):
ABCA1, ABCD1, ACE, ADAMTS13, ADIPOQ, ADORA2A, AGER, AGT, ALDH18A1, ANGPT4, APCS, APOA1, APOB, APOC1, APOE, APP, ARSA, ATP13A2, ATPAF2, ATXN2, AVP, BACE1, BAX, BCHE, BCL2,
BDNF, C5AR1, C9orf72, CALHM1, CARTPT, CDKN2A-AS1, CETP, CHAT, CHCHD10, CHMP2B, CHRFAM7A, CHRNA4, CHRNA7, CHRNB2, CNSN, COMT, CRP, CST3, CTSD, CXCL8, CXCR4, CYP2D6, DAPK1, DMPK, DNMT1,
DPYSL2, DRD3, E2F1, ECE1, EFHD2, EIF4G1, ELAVL1, ESR1, ESR2, F2RL1, FABP3, FMR1, FUS, GAB2, GAN, GBA1, GHRL, GLS, GLS2, GNE, GPX1, GRN, GSTO1, HCRT, HFE,
HNRNPA1, HNRNPA2B1, HRH3, HTR1A, HTR2C, ICAM1, IDE, IGF1, IL1A, IL1B, IL6, ITM2B, JPH3, KLK10, KLK6, KLK7, LEP, LMNA, LOC643387, LRRK2, MAOA, MAOB, MAPT, MBP, MIR29B1,
MIR29B2, MIR659, MME, MMP3, MMP9, MOBP, MTHFR, NAT2, NES, NOS2, NOS3, NPPB, OPTN, OTUD4, PENK, PER1, PFN1, PHLDB2, PICALM, PINK1, PKNOX1, PLA2G2A, PLA2G6, PLAUR, PON1,
PON2, PPARG, PRKN, PRNP, PSEN1, PSEN2, PTGDS, PTH, QPCT, RELN, RETREG1, RNF216, RPGRIP1L, RPH3A, RUNX1, S100B, SEL1L, SERPINA1, SERPINA13P, SERPINA3, SERPINI1, SHBG, SLC17A6, SLC17A7, SLC18A2,
SLC19A1, SLC1A3, SLC6A3, SLC6A4, SNAP25, SNCA, SNCAIP, SNCB, SNCG, SORL1, SPAST, SPG21, SPON1, SPPL2B, SQSTM1, SREBF1, SREBF2, STH, STX1A, SYK, SYP, TAC1, TARDBP, TFAM, TGFB1,
THBS1, TIMP1, TNF, TNFRSF19, TNFRSF1A, TNFRSF1B, TNFSF14, TOM1L2, TOMM40, TP53, TREM2, TSC2, TSPO, TTR, TWNK, TYROBP, UBQLN2, UNC13A, VCP, VEGFA, VSNL1, WWC1, XIAP

Gene set: dementia
An acquired organic mental disorder with loss of intellectual abilities of sufficient severity to interfere with social or occupational functioning. The dysfunction is multifaceted and involves memory, behavior, personality, judgment, attention, spatial relations, language, abstract thought, and other executive functions. The intellectual decline is usually progressive, and initially spares the level of consciousness. (Experimental Factor Ontology, EFO_0003862)
